# rRNA (guanine-N7)-methylation

Organism: Canis lupus familiaris
Source: Gene Ontology annotations
Aspect: biological process
Evidence codes: IEA electronic annotation

The addition of a methyl group to the N7 atom in the base portion of a guanine nucleotide residue in an rRNA molecule.

Genes annotated directly (2):
- BUD23 (BUD23 rRNA methyltransferase and ribosome maturation factor): involved in, IEA
- TRMT112 (tRNA methyltransferase activator subunit 11-2): involved in, IEA

Identifier: GO:0070476
Parent terms: is a RNA (guanine-N7)-methylation; is a rRNA base methylation
